Organism: Rattus norvegicus
Source: Gene Ontology annotations
Aspect: biological process
Evidence codes: IEA electronic annotation; ISO sequence orthology

Genes annotated directly (4):
- Slc11a2 (solute carrier family 11 member 2): acts upstream of or within, ISO | involved in, ISO
- Slc39a14 (solute carrier family 39 member 14): involved in, IEA; ISO
- Steap3 (STEAP3 metalloreductase): acts upstream of or within, ISO
- Steap4 (STEAP4 metalloreductase): acts upstream of or within, ISO

Further genes annotated to more specific terms (5):
Tfrc, Tfr2, Steap2, Slc39a8, Slco2b1

GO term: iron import into cell
The directed movement of iron ions from outside of a cell into the cytoplasmic compartment. This may occur via transport across the plasma membrane or via endocytosis.
Identifier: GO:0033212
Parent terms: is a iron ion transport; is a intracellular iron ion homeostasis; is a establishment of localization in cell
Child terms with annotated genes: iron ion import across plasma membrane (4); endocytic iron import into cell (2); heme import into cell (1)
